microRNA set: hsa05310 Asthma
Species: Homo sapiens
Database: miEAA, miRWalk Pathways mature

microRNAs (16):
- hsa-let-7d-5p
- hsa-let-7f-5p
- hsa-let-7g-5p
- hsa-let-7i-5p
- hsa-miR-106a-5p
- hsa-miR-122-5p
- hsa-miR-146a-5p
- hsa-miR-148b-3p
- hsa-miR-19a-3p
- hsa-miR-203a-3p
- hsa-miR-224-5p
- hsa-miR-26b-5p
- hsa-miR-335-5p
- hsa-miR-454-5p
- hsa-miR-486-5p
- hsa-miR-98-5p
